microcephaly (part 2 of 2)
Homo sapiens, Rat Genome Database disease ontology annotations

A congenital nervous system abnormality that is characterized by a significantly smaller than normal head in infants.

Identifier: DOID:10907
Synonyms: Congenital microcephaly; Microcephalies; microcephalus; microencephaly; Severe Congenital Microcephalies; Severe Congenital Microcephaly
Parent terms: is a congenital nervous system abnormality; is a Malformations of Cortical Development, Group I; is a Craniofacial Abnormalities
Child terms with annotated genes: pseudo-TORCH syndrome 1 (1); PHGDH deficiency (1); PSAT deficiency (1); neurodevelopmental disorder with microcephaly, absent speech, and hypotonia (1); Warburg micro syndrome (4); porencephaly (3); microcephaly with or without chorioretinopathy, lymphedema, or mental retardation (1); Feingold syndrome (1); Mowat-Wilson syndrome (1); MEHMO syndrome (1); syndromic X-linked intellectual disability Najm type (1); Christianson syndrome (9); severe combined immunodeficiency 124 (1); Seckel syndrome 1 (3); Seckel syndrome 4 (1); Seckel syndrome 2 (2); Arboleda-Tham syndrome (3); primary microcephaly (91); Zaki syndrome (1); spastic tetraplegia, thin corpus callosum, and progressive microcephaly (1); neurodevelopmental disorder with microcephaly, ataxia, and seizures (1); Li-Takada-Miyake syndrome (1); neurodevelopmental disorder with ataxia and brain abnormalities (1); neurodevelopmental disorder with dysmorphic facies, brain anomalies, and seizures (1); microcephaly, epilepsy, and diabetes syndrome (3); neurodevelopmental disorder with microcephaly, cortical malformations, and spasticity (1); Neu-Laxova syndrome 1 (2); mandibulofacial dysostosis, Guion-Almeida type (1); microcephaly, seizures, and developmental delay (2); spondyloepimetaphyseal dysplasia, Genevieve-type (1); mosaic variegated aneuploidy syndrome (7); Galloway-Mowat syndrome (12); microcephaly, growth deficiency, seizures, and brain malformations (1); neurodevelopmental disorder with microcephaly, cataracts, and renal abnormalities (1); intellectual developmental disorder with abnormal behavior, microcephaly, and short stature (1); complex cortical dysplasia with other brain malformations 15 (1); microcephaly-micromelia syndrome (1); Stromme syndrome (1); infantile cerebral and cerebellar atrophy with postnatal progressive microcephaly (1); Kaufman oculocerebrofacial syndrome (1); Cohen syndrome (2); cleft palate, cardiac defects, and intellectual disability (1); syndromic microphthalmia 13 (1); linear skin defects with multiple congenital anomalies 2 (1); CK syndrome (1); Filippi syndrome (1); lissencephaly 3 (4); lissencephaly 4 (2); lissencephaly 6 (1); NEURODEGENERATION, CHILDHOOD-ONSET, WITH PROGRESSIVE MICROCEPHALY (1); NEURODEVELOPMENTAL DISORDER WITH MICROCEPHALY, SEIZURES, AND NEONATAL CHOLESTASIS (1); Neurodevelopmental Disorder with Microcephaly, Epilepsy, and Hypomyelination (1); Lowry-Wood Syndrome (1); Raine Syndrome (1); Tsukahara Syndrome (1); neurodevelopmental disorder with microcephaly, arthrogryposis, and structural brain anomalies (6); Nabais Sa-de Vries Syndrome, Type 1 (1); Hoyeraal-Hreidarsson Syndrome (5); FETAL AKINESIA, RESPIRATORY INSUFFICIENCY, MICROCEPHALY, POLYMICROGYRIA, AND DYSMORPHIC FACIES (1); Wiedemann-Steiner syndrome (5)
Evidence codes: EXP inferred from experiment; IAGP association of genotype and phenotype; IMP mutant phenotype; ISO sequence orthology; ISS sequence or structural similarity

Genes annotated directly, continued:
- PCLO: IAGP from ClinVar PMID:25741868
- PCNT: IAGP from ClinVar; IAGP from ClinVar PMID:25741868
- PDGFRB: IAGP from ClinVar PMID:25741868
- PDHA1: IAGP from ClinVar PMID:10679936; IAGP from ClinVar PMID:17043409; IAGP from ClinVar PMID:23021068; 1 more
- PEX16: IAGP from ClinVar PMID:25741868
- PEX5: IAGP from ClinVar PMID:25741868; IAGP from ClinVar PMID:26220973
- PEX6: IAGP from ClinVar PMID:15542397; IAGP from ClinVar PMID:19877282
- PEX7: IAGP from ClinVar PMID:25741868
- PGAP2: IAGP from ClinVar PMID:25741868
- PGAP3: IAGP from ClinVar PMID:25741868
- PHF21A: IAGP from ClinVar PMID:25741868
- PHIP: IAGP from ClinVar PMID:25741868
- PIGO: IAGP from ClinVar PMID:22683086; IAGP from ClinVar PMID:25741868
- PLA2G6: IAGP from ClinVar PMID:32581362
- PLAA (phospholipase A2 activating protein): IAGP from ClinVar PMID:16199547
- PLCB4: IAGP from ClinVar PMID:25741868
- PLEKHG2: IAGP from ClinVar PMID:25741868
- PLK4: EXP from CTD PMID:25344692; IAGP from ClinVar PMID:25741868
- PMM2 (phosphomannomutase 2): IAGP from ClinVar PMID:10386614; IAGP from ClinVar PMID:28492532
- PNKP: EXP from CTD PMID:20118933; IAGP from ClinVar; IAGP from ClinVar PMID:20118933
- PNPLA8: IAGP from ClinVar PMID:25741868
- POC1A: IAGP from ClinVar PMID:25741868
- POGZ: IAGP from ClinVar PMID:25533962; IAGP from ClinVar PMID:25741868
- POLG: IAGP from ClinVar PMID:11555352; IAGP from ClinVar PMID:12210792
- POLR3A: IAGP from ClinVar PMID:25741868; IAGP from ClinVar PMID:29389947
- POLR3B: IAGP from ClinVar PMID:22036172; IAGP from ClinVar PMID:25741868
- POLR3H (RNA polymerase III subunit H): IAGP from ClinVar PMID:25741868
- PPFIBP1: IAGP from ClinVar PMID:25741868
- PPIL1: ISS from MouseDO
- PPP2R1A: IAGP from ClinVar PMID:25741868
- PPP5C: IAGP from ClinVar PMID:35361529
- PQBP1: EXP from CTD PMID:14634649; IAGP from ClinVar; IAGP from ClinVar PMID:21267006; 1 more
- PRDM12: IAGP from ClinVar PMID:25741868
- PRKDC: IAGP from ClinVar PMID:25741868
- PRMT7: IAGP from ClinVar; IAGP from ClinVar PMID:25741868
- PRMT9: IAGP from ClinVar PMID:25741868
- PSAT1: IAGP from ClinVar PMID:25741868
- PSPH: IAGP from ClinVar PMID:14673469
- PTCH1: IAGP from ClinVar PMID:25637381
- PTDSS1: IAGP from ClinVar PMID:25741868
- PTEN (phosphatase and tensin homolog): IAGP from ClinVar PMID:25741868
- PTPN11 (protein tyrosine phosphatase non-receptor type 11): IAGP from ClinVar PMID:11992261; IAGP from ClinVar PMID:24451042; IAGP from ClinVar PMID:25741868
- PUF60: IAGP from ClinVar; IAGP from ClinVar PMID:25741868
- PURA: IAGP from ClinVar; IAGP from ClinVar PMID:25741868
- PUS7: IAGP from ClinVar PMID:25741868
- PYCR1: IAGP from ClinVar PMID:19648921; IAGP from ClinVar PMID:21739576
- PYCR2: IAGP from ClinVar PMID:25741868
- QARS1: IAGP from ClinVar PMID:25741868
- RAB39B: IAGP from ClinVar PMID:25741868
- RAB3GAP2 (RAB3 GTPase activating non-catalytic protein subunit 2): IAGP from ClinVar PMID:25741868
- RABGAP1: IAGP from ClinVar PMID:25741868
- RAD21: IAGP from ClinVar PMID:25741868
- RAD51 (RAD51 recombinase): IAGP from ClinVar PMID:25741868
- RAD51C: IAGP from ClinVar PMID:25741868
- RAF1: IAGP from ClinVar PMID:25741868
- RAG1: IAGP from ClinVar PMID:25741868
- RBBP8: IAGP from ClinVar PMID:25741868
- RBM28: IAGP from ClinVar PMID:25741868
- RBP3: IAGP from ClinVar PMID:25741868
- RFT1: IAGP from ClinVar PMID:25741868
- RFX7: IAGP from ClinVar PMID:25741868
- RLIM: IAGP from ClinVar PMID:25741868
- RMND1: IAGP from ClinVar PMID:28492532
- RMP64: IAGP from ClinVar PMID:25741868
- RNASEH2B: IAGP from ClinVar PMID:16845400
- RNASEH2C: IAGP from ClinVar PMID:16845400
- RNF43 (ring finger protein 43): IAGP from ClinVar PMID:25741868
- RNU4-2: IAGP from ClinVar PMID:25741868
- RNU6ATAC: IAGP from ClinVar PMID:25741868
- ROGDI: IAGP from ClinVar PMID:22424600
- RPGRIP1: IAGP from ClinVar PMID:25741868
- RPS6KA3: IAGP from ClinVar PMID:16199547; IAGP from ClinVar PMID:16879200
- RREB1: IAGP from ClinVar PMID:25741868
- RSF1: IAGP from ClinVar PMID:25741868
- RTTN: IAGP from ClinVar; IAGP from ClinVar PMID:22939636; IAGP from ClinVar PMID:25741868
- RUNX1T1: IAGP from ClinVar PMID:25741868
- RYR1: IAGP from ClinVar PMID:11575529; IAGP from ClinVar PMID:22473935; IAGP from ClinVar PMID:25741868
- RYR3: IAGP from ClinVar PMID:10664581
- SALL1: IAGP from ClinVar PMID:25741868
- SAMD9: IAGP from ClinVar PMID:28492532
- SAMD9L: IAGP from ClinVar PMID:25741868
- SARS2 (seryl-tRNA synthetase 2, mitochondrial): IAGP from ClinVar PMID:17576681; IAGP from ClinVar PMID:25741868
- SART3: IAGP from ClinVar PMID:37296101
- SATB2: IAGP from ClinVar PMID:17377962; IAGP from ClinVar PMID:25741868
- SBDS: IAGP from ClinVar PMID:12496757
- SBF1: IAGP from ClinVar PMID:25741868
- SCAMP5: IAGP from ClinVar PMID:25741868
- SCARF2: IAGP from ClinVar PMID:25741868
- SCN1A: IAGP from ClinVar; IAGP from ClinVar PMID:17347258
- SCN1B: IAGP from ClinVar PMID:19710327
- SCN2A (sodium voltage-gated channel alpha subunit 2): IAGP from ClinVar; IAGP from ClinVar PMID:18414213; IAGP from ClinVar PMID:23662938; 4 more
- SCN8A: IAGP from ClinVar PMID:24888894; IAGP from ClinVar PMID:25741868
- SCN9A: IAGP from ClinVar PMID:28492532
- SCRIB: IAGP from ClinVar PMID:25741868
- SDHA: IAGP from ClinVar PMID:20484225; IAGP from ClinVar PMID:25741868
- SDHD (succinate dehydrogenase complex subunit D): IAGP from ClinVar PMID:25741868
- SEC24C: IAGP from ClinVar PMID:25741868
- SETBP1: IAGP from ClinVar PMID:20436468; IAGP from ClinVar PMID:25741868; IAGP from ClinVar PMID:28492532
- SETD5: IAGP from ClinVar PMID:25741868; IAGP from ClinVar PMID:28492532
- SH3BP2 (SH3 domain binding protein 2): IAGP from ClinVar PMID:28492532
- SHANK2: IAGP from ClinVar PMID:25741868
- SIN3A: EXP from CTD PMID:27399968; IAGP from ClinVar; IAGP from ClinVar PMID:17576681; 1 more
- SLC12A2: IAGP from ClinVar PMID:25741868
- SLC13A5: IAGP from ClinVar PMID:25741868
- SLC16A2: IAGP from ClinVar PMID:25741868
- SLC1A4: IAGP from ClinVar; IAGP from ClinVar PMID:25741868
- SLC25A19: IAGP PMID:12185364
- SLC2A1: EXP from CTD PMID:10980529; IAGP from ClinVar PMID:10980529; IAGP from ClinVar PMID:19630075; 3 more
- SLC35A2: IAGP from ClinVar; IAGP from ClinVar PMID:25741868
- SLC4A10: IAGP from ClinVar PMID:25741868
- SLC6A1: IAGP from ClinVar PMID:25741868
- SLC6A8: IAGP from ClinVar PMID:16199547
- SLX4: IAGP from ClinVar PMID:25741868
- SMARCA2: IAGP from ClinVar PMID:22366787; IAGP from ClinVar PMID:25741868
- SMARCA4: IAGP from ClinVar PMID:25741868
- SMARCA5: IAGP from ClinVar; IAGP from ClinVar PMID:25741868
- SMARCAL1: IAGP from ClinVar PMID:11799392; IAGP from ClinVar PMID:25741868
- SMARCB1 (SWI/SNF related BAF chromatin remodeling complex subunit B1): IAGP from ClinVar PMID:25741868
- SMC1A: IAGP from ClinVar; IAGP from ClinVar PMID:17273969; IAGP from ClinVar PMID:20635401; 1 more
- SMO: IAGP from ClinVar PMID:25741868
- SMPD4: IAGP from ClinVar PMID:25741868
- SNAP29: IAGP from ClinVar PMID:15968592
- SNW1: IAGP from ClinVar PMID:25741868
- SON: IAGP from ClinVar PMID:25741868
- SOX11: IAGP from ClinVar PMID:25741868
- SOX5: IAGP from ClinVar PMID:25741868
- SPG7: IAGP from ClinVar PMID:16534102
- SPOCK1: IAGP from ClinVar PMID:25741868
- SPTAN1: IAGP from ClinVar PMID:25741868; IAGP from ClinVar PMID:28492532
- SPTBN1 (spectrin beta, non-erythrocytic 1): IAGP from ClinVar PMID:25741868
- SPTLC1: IAGP from ClinVar PMID:25741868
- SRCAP: IAGP from ClinVar PMID:25741868
- SRD5A2: IAGP from ClinVar PMID:1406794
- SRRT: IAGP from ClinVar PMID:25741868
- STAMBP: EXP from CTD PMID:23542699
- STT3A: IAGP from ClinVar PMID:25741868
- STX7: IAGP from ClinVar PMID:26395554
- STXBP1: IAGP from ClinVar PMID:19557857; IAGP from ClinVar PMID:25741868
- SUCLA2: IAGP from ClinVar PMID:25741868
- SUCLG1: IAGP from ClinVar PMID:20197121
- SUMF1: IAGP from ClinVar PMID:25741868
- SURF1: IAGP from ClinVar PMID:10443880
- SVBP: IAGP from ClinVar PMID:25741868
- SYP: IAGP from ClinVar PMID:25741868
- SZT2: IAGP from ClinVar PMID:25741868
- TAF1: IAGP from ClinVar PMID:25741868
- TAF8: IAGP from ClinVar PMID:25741868
- TANC2: IAGP from ClinVar PMID:25741868
- TANGO2 (transport and golgi organization 2 homolog): IAGP from ClinVar PMID:25741868; IAGP from ClinVar PMID:26805781
- TBC1D32: IAGP from ClinVar PMID:25741868
- TBCD: EXP from CTD PMID:27666370; IAGP from ClinVar PMID:25741868
- TBL2: IAGP from ClinVar PMID:25741868
- TBX2: IAGP from ClinVar; IAGP from ClinVar PMID:25741868
- TCF20: IAGP from ClinVar PMID:25741868
- TCF4: EXP from CTD PMID:18728071; IAGP from ClinVar; IAGP from ClinVar PMID:16199547; 2 more
- TCOF1: IAGP from ClinVar PMID:25741868
- TECPR2 (tectonin beta-propeller repeat containing 2): IAGP from ClinVar PMID:25741868
- TELO2: IAGP from ClinVar PMID:25741868
- TERT: IAGP from ClinVar PMID:25741868
- TFAP2C: IAGP from ClinVar PMID:25741868
- THOC6: IAGP from ClinVar; IAGP from ClinVar PMID:18414213; IAGP from ClinVar PMID:25741868
- TLK2: IAGP from ClinVar; IAGP from ClinVar PMID:25741868
- TMEM184B: IAGP from ClinVar PMID:25741868
- TMEM208: IAGP from ClinVar PMID:25741868
- TMEM67: IAGP from ClinVar PMID:25741868
- TMPRSS3: IAGP from ClinVar PMID:25741868
- TOMM70: IAGP from ClinVar PMID:25741868
- TONSL: IAGP from ClinVar PMID:25741868
- TPM2: IAGP from ClinVar PMID:22832343
- TRAIP: EXP from CTD PMID:26595769
- TRAPPC12: IAGP from ClinVar PMID:25741868
- TRIO: IAGP from ClinVar; IAGP from ClinVar PMID:25741868; IAGP from ClinVar PMID:31690835; 1 more
- TRIT1: IAGP from ClinVar PMID:25741868
- TRK-TTT3-5: IAGP from ClinVar PMID:25741868
- TRMT10A: IAGP from ClinVar PMID:25741868
- TRMU: IAGP from ClinVar PMID:19732863
- TRPC5: IAGP from ClinVar PMID:25741868
- TRPM3: IAGP from ClinVar PMID:25741868
- TRPM4: IAGP from ClinVar PMID:21887725
- TRPS1: IAGP from ClinVar PMID:25741868
- TRRAP: IAGP from ClinVar PMID:25741868
- TSC2: IAGP from ClinVar PMID:25741868
- TSEN2: EXP from CTD PMID:18711368
- TSEN34: EXP from CTD PMID:18711368
- TSEN54: EXP from CTD PMID:18711368; IAGP from ClinVar PMID:20952379; IAGP from ClinVar PMID:25741868
- TTBK1: IAGP from ClinVar PMID:25741868
- TTI2: IAGP from ClinVar; IAGP from ClinVar PMID:25741868
- TTN (titin): IAGP from ClinVar PMID:17576681; IAGP from ClinVar PMID:25741868
- TUBA1A: IAGP from ClinVar PMID:18414213; IAGP PMID:18728072; IAGP from ClinVar PMID:20466733; 2 more
- TUBA1B: IAGP from ClinVar PMID:25741868
- TUBA8: IAGP from ClinVar PMID:25741868
- TUBB: IAGP from ClinVar PMID:25741868; ISS from MouseDO
- TUBB2A: IAGP from ClinVar PMID:25741868
- TUBB2B (tubulin beta 2B class IIb): IAGP from ClinVar; IAGP from ClinVar PMID:18414213
- TUBB3: IAGP from ClinVar PMID:18414213; IAGP from ClinVar PMID:25741868
- TUBB4A: IAGP from ClinVar PMID:24785942
- TUBG1: EXP from CTD PMID:23603762; IAGP from ClinVar PMID:25741868
- TUBGCP5: IAGP from ClinVar PMID:25741868
- TUBGCP6: IAGP from ClinVar PMID:25741868
- TUSC3: IAGP from ClinVar PMID:18452889; IAGP from ClinVar PMID:25741868
- UBE3B: IAGP from ClinVar PMID:23687348
- UBR1: IAGP from ClinVar PMID:25741868
- UBR5: IAGP from ClinVar PMID:25741868
- UGP2 (UDP-glucose pyrophosphorylase 2): IAGP from ClinVar PMID:25741868
- UNC80: IAGP from ClinVar; IAGP from ClinVar PMID:25741868; IAGP from ClinVar PMID:28492532
- UNC93B1: IAGP from ClinVar PMID:38780621
- USP9X: IAGP from ClinVar PMID:25741868
- VARS1: IAGP from ClinVar; IAGP from ClinVar PMID:25741868
- VARS2: IAGP from ClinVar PMID:25741868
- VIPAS39: IAGP from ClinVar PMID:20190753
- VLDLR: IAGP from ClinVar PMID:25741868
- VPS13B: IAGP from ClinVar PMID:15141358; IAGP from ClinVar PMID:25741868
- VPS33B: IAGP from ClinVar PMID:25741868
- WAC: IAGP from ClinVar PMID:25741868
- WDFY3: IAGP from ClinVar PMID:25741868
- WDR37: IAGP from ClinVar PMID:25741868
- WDR44: IAGP from ClinVar PMID:25741868
- WDR62: EXP from CTD PMID:20890278; IAGP from ClinVar; IAGP from ClinVar PMID:16199547; 2 more
- WDR81: IAGP from ClinVar PMID:25741868
- WWOX: IAGP from ClinVar PMID:25741868
- XPO1: IAGP from ClinVar PMID:25741868
- XRCC4 (X-ray repair cross complementing 4): IAGP from ClinVar PMID:25741868
- YARS1: IAGP from ClinVar PMID:25741868
- ZBTB18: IAGP from ClinVar; IAGP from ClinVar PMID:25741868; IAGP from ClinVar PMID:27598823
- ZC4H2: EXP from CTD PMID:26056227
- ZEB2: IAGP from ClinVar PMID:19006215; IAGP from ClinVar PMID:25741868
- ZIC2: IAGP from ClinVar PMID:11285244; IAGP from ClinVar PMID:25741868
- ZMIZ1: IAGP from ClinVar PMID:25741868
- ZMYM2: IAGP from ClinVar PMID:25741868; IAGP from ClinVar PMID:28191889
- ZNF668 (zinc finger protein 668): IAGP from ClinVar; IAGP from ClinVar PMID:34313816

Genes annotated directly: IAGP from ClinVar (54):
- AAR2 (AAR2 splicing factor)
- ABCC8 (ATP binding cassette subfamily C member 8)
- ABCC9 (ATP binding cassette subfamily C member 9)
- AFF3 (ALF transcription elongation factor 3)
- AHDC1 (AT-hook DNA binding motif containing 1)
- ATP1A3 (ATPase Na+/K+ transporting subunit alpha 3)
- BASP1 (brain abundant membrane attached signal protein 1)
- BORCS5 (BLOC-1 related complex subunit 5)
- CA8 (carbonic anhydrase 8 (inactive))
- CACNA1C (calcium voltage-gated channel subunit alpha1 C)
- CIC (capicua transcriptional repressor)
- COL27A1 (collagen type XXVII alpha 1 chain)
- DHX9 (DExH-box helicase 9)
- DOCK3 (dedicator of cytokinesis 3)
- EIF2S3 (eukaryotic translation initiation factor 2 subunit gamma)
- EIF5A (eukaryotic translation initiation factor 5A)
- FBXL4 (F-box and leucine rich repeat protein 4)
- FHIP2A (FHF complex subunit HOOK interacting protein 2A)
- GFAP (glial fibrillary acidic protein)
- HIVEP2 (HIVEP zinc finger 2)
- KARS1 (lysyl-tRNA synthetase 1)
- KCNK9 (potassium two pore domain channel subfamily K member 9)
- KCTD7 (potassium channel tetramerization domain containing 7)
- KMT5B (lysine methyltransferase 5B)
- KPNA4 (karyopherin subunit alpha 4)
- MAST4 (microtubule associated serine/threonine kinase family member 4)
- MATN4 (matrilin 4)
- MBOAT7 (membrane bound acylglycerophosphatidylinositol O-acyltransferase MBOAT7)
- MSTO1 (misato mitochondrial distribution and morphology regulator 1)
- MT-CO1 (mitochondrially encoded cytochrome c oxidase I)
- MYO15A (myosin XVA)
- OPHN1 (oligophrenin 1)
- PDZD4 (PDZ domain containing 4)
- PHC1 (polyhomeotic homolog 1)
- PLEC (plectin)
- PORCN (porcupine O-acyltransferase)
- PPFIA3 (PPFI scaffold protein A3)
- PRPS1 (phosphoribosyl pyrophosphate synthetase 1)
- RPL10 (ribosomal protein L10)
- SASS6 (SAS-6 centriolar assembly protein)
- SLC30A9 (solute carrier family 30 member 9)
- SMARCC2 (SWI/SNF related BAF chromatin remodeling complex subunit C2)
- SOX6 (SRY-box transcription factor 6)
- STAG2 (STAG2 cohesin complex component)
- SUPT5H (SPT5 homolog, DSIF elongation factor subunit)
- TBCE (tubulin folding cofactor E)
- TFE3 (transcription factor binding to IGHM enhancer 3)
- TMEM17 (transmembrane protein 17)
- TRAF7 (TNF receptor associated factor 7)
- TSPAN7 (tetraspanin 7)
- TTI1 (TELO2 interacting protein 1)
- VAPA (VAMP associated protein A)
- ZIC1 (Zic family zinc finger 1)
- ZNF292 (zinc finger protein 292)

Shown not to apply (1):
- MCPH1 : no association, IAGP PMID:19267414

Further genes annotated to more specific terms (140):
- TRIP13 (thyroid hormone receptor interactor 13)
- PCDH12 (protocadherin 12)
- MTHFS (methenyltetrahydrofolate synthetase)
- NCAPH (non-SMC condensin I complex subunit H)
- COASY (Coenzyme A synthase)
- CRIPT (CXXC repeat containing interactor of PDZ3 domain)
- TMX2 (thioredoxin related transmembrane protein 2)
- NKX2-5 (NK2 homeobox 5)
- MEIS2 (Meis homeobox 2)
- NCAPD3 (non-SMC condensin II complex subunit D3)
- CARS1 (cysteinyl-tRNA synthetase 1)
- TUBGCP4 (tubulin gamma complex component 4)
- PPP1R15B (protein phosphatase 1 regulatory subunit 15B)
- CPSF3 (cleavage and polyadenylation specific factor 3)
- WLS (Wnt ligand secretion mediator)
- SMC5 (structural maintenance of chromosomes 5)
- MED17 (mediator complex subunit 17)
- DNAH2 (dynein axonemal heavy chain 2)
- ZNF407 (zinc finger protein 407)
- RYR2 (ryanodine receptor 2)
- SPAG1 (sperm associated antigen 1)
- WDR73 (WD repeat domain 73)
- PRUNE1 (prune exopolyphosphatase 1)
- DLL1 (delta like canonical Notch ligand 1)
- ZNF335 (zinc finger protein 335)
- PHGDH (phosphoglycerate dehydrogenase)
- CEP152 (centrosomal protein 152)
- GTF3C3 (general transcription factor IIIC subunit 3)
- PSMB1 (proteasome 20S subunit beta 1)
- NDE1 (nudE neurodevelopment protein 1)
- NANS (N-acetylneuraminate synthase)
- DOHH (deoxyhypusine hydroxylase)
- CEP57 (centrosomal protein 57)
- DARS1 (aspartyl-tRNA synthetase 1)
- ACTL6A (actin like 6A)
- VPS50 (VPS50 subunit of EARP/GARPII complex)
- GEMIN4 (gem nuclear organelle associated protein 4)
- INO80 (INO80 complex ATPase subunit)
- DTYMK (deoxythymidylate kinase)
- UNG (uracil DNA glycosylase)
- NUP37 (nucleoporin 37)
- IGF2BP3 (insulin like growth factor 2 mRNA binding protein 3)
- TRAPPC4 (trafficking protein particle complex subunit 4)
- TNRC6B (trinucleotide repeat containing adaptor 6B)
- DYNC1I2 (dynein cytoplasmic 1 intermediate chain 2)
- STIL (STIL centriolar assembly protein)
- TP63 (tumor protein p63)
- ATP1A2 (ATPase Na+/K+ transporting subunit alpha 2)
- TUBGCP2 (tubulin gamma complex component 2)
- PIK3CA (phosphatidylinositol-4,5-bisphosphate 3-kinase catalytic subunit alpha)
- SLF2 (SMC5/6 complex localization factor 2)
- LOC126807101
- KATNB1 (katanin regulatory subunit B1)
- TPRKB (TP53RK binding protein)
- OCLN (occludin)
- SLC26A2 (solute carrier family 26 member 2)
- SH3BP4 (SH3 domain binding protein 4)
- DKC1 (dyskerin pseudouridine synthase 1)
- NOTCH1 (notch receptor 1)
- PTPMT1 (protein tyrosine phosphatase mitochondrial 1)
- SMC3 (structural maintenance of chromosomes 3)
- FARSB (phenylalanyl-tRNA synthetase subunit beta)
- C12orf57 (chromosome 12 open reading frame 57)
- COX7B (cytochrome c oxidase subunit 7B)
- CEP135 (centrosomal protein 135)
- MANF (mesencephalic astrocyte derived neurotrophic factor)
- NCAPD2 (non-SMC condensin I complex subunit D2)
- COG6 (component of oligomeric golgi complex 6)
- BUB1 (BUB1 mitotic checkpoint serine/threonine kinase)
- RAB11A (RAB11A, member RAS oncogene family)
- SPOP (speckle type BTB/POZ protein)
- GON4L (gon-4 like)
- TBC1D20 (TBC1 domain family member 20)
- TRAPPC9 (trafficking protein particle complex subunit 9)
- RAD50 (RAD50 double strand break repair protein)
- POMT1 (protein O-mannosyltransferase 1)
- KCNA4 (potassium voltage-gated channel subfamily A member 4)
- MT-TL1 (mitochondrially encoded tRNA leucine 1 (UUA/G))
- RELN (reelin)
- MAD1L1 (mitotic arrest deficient 1 like 1)
- GNB2 (G protein subunit beta 2)
- TAF13 (TATA-box binding protein associated factor 13)
- CTLA4 (cytotoxic T-lymphocyte associated protein 4)
- MYH11 (myosin heavy chain 11)
- RAB18 (RAB18, member RAS oncogene family)
- TP53RK (TP53 regulating kinase)
- EXOC8 (exocyst complex component 8)
- SARS1 (seryl-tRNA synthetase 1)
- CCDC32 (coiled-coil domain containing 32)
- COL4A2 (collagen type IV alpha 2 chain)
- CTU2 (cytosolic thiouridylase subunit 2)
- TRAPPC14 (trafficking protein particle complex subunit 14)
- MED25 (mediator complex subunit 25)
- NSDHL (NAD(P) dependent 3-beta-hydroxysteroid dehydrogenase NSDHL)
- LAS1L (LAS1 like ribosome biogenesis factor)
- NSMCE2 (NSE2 SUMO ligase component of SMC5/6 complex)
- RNF13 (ring finger protein 13)
- CENPE (centromere protein E)
- ARNT2 (aryl hydrocarbon receptor nuclear translocator 2)
- ASNS (asparagine synthetase (glutamine-hydrolyzing))
- MYH7 (myosin heavy chain 7)
- SMARCE1 (SWI/SNF related BAF chromatin remodeling complex subunit E1)
- DCLRE1B (DNA cross-link repair 1B)
- CKAP2L (cytoskeleton associated protein 2L)
- LAGE3 (L antigen family member 3)
- YIPF5 (Yip1 domain family member 5)
- POT1 (protection of telomeres 1)
- OSM (oncostatin M)
- CDK4 (cyclin dependent kinase 4)
- ADGRV1 (adhesion G protein-coupled receptor V1)
- NUP133 (nucleoporin 133)
- GON7 (GON7 subunit of KEOPS complex)
- RNU4ATAC (RNA, U4atac small nuclear)
- RAB3GAP1 (RAB3 GTPase activating protein catalytic subunit 1)
- MSMO1 (methylsterol monooxygenase 1)
- RTEL1 (regulator of telomere elongation helicase 1)
- ZNF592 (zinc finger protein 592)
- LIG1 (DNA ligase 1)
- IER3IP1 (immediate early response 3 interacting protein 1)
- WARS1 (tryptophanyl-tRNA synthetase 1)
- DYNC2I1 (dynein 2 intermediate chain 1)
- CDH4 (cadherin 4)
- COPB1 (coat protein complex I subunit beta 1)
- ESCO2 (establishment of sister chromatid cohesion N-acetyltransferase 2)
- RRP7A (ribosomal RNA processing 7 homolog A)
- TOP3A (DNA topoisomerase III alpha)
- SLC9A6 (solute carrier family 9 member A6)
- FLNB (filamin B)
- CDK6 (cyclin dependent kinase 6)
- WDR4 (WDR4 tRNA N7-guanosine methyltransferase non-catalytic subunit)
- TMEM167A (transmembrane protein 167A)
- LRRC8C (leucine rich repeat containing 8 VRAC subunit C)
- DCPS (decapping enzyme, scavenger)
- COL4A4 (collagen type IV alpha 4 chain)
- CHKA (choline kinase alpha)
- HMGB3 (high mobility group box 3)
- YRDC (yrdC N6-threonylcarbamoyltransferase domain containing)
- CENPT (centromere protein T)
- CENATAC (centrosomal AT-AC splicing factor)
- PDCD6IP (programmed cell death 6 interacting protein)
